cellular response to nutrient
Rattus norvegicus, Gene Ontology annotations

Any process that results in a change in state or activity of a cell (in terms of movement, secretion, enzyme production, gene expression, etc.) as a result of a nutrient stimulus.

Identifier: GO:0031670
Parent terms: is a response to nutrient; is a cellular response to nutrient levels; is a cellular response to chemical stimulus
Child terms with annotated genes: carbon catabolite regulation of transcription (7); cellular response to methionine (7); cellular response to vitamin (48)
Aspect: biological process
Evidence codes: IDA direct assay; IEP expression pattern; ISO sequence orthology; ISS sequence or structural similarity

Genes annotated directly (9):
- Acat2 (acetyl-CoA acetyltransferase 2): involved in, IEP PMID:12563020
- Ccne1 (cyclin E1): involved in, IEP PMID:17979132
- Cyp11b2 (cytochrome P450, family 11, subfamily b, polypeptide 2): involved in, IEP PMID:16876110
- Dbi (diazepam binding inhibitor, acyl-CoA binding protein): involved in, IEP PMID:15825833
- Hal (histidine ammonia lyase): involved in, IDA PMID:12376330
- Hmox1 (heme oxygenase 1): involved in, IEP PMID:15531134
- Pdk2 (pyruvate dehydrogenase kinase 2): involved in, ISS; ISO
- Prdm4 (PR/SET domain 4): involved in, IEP PMID:10485890
- Tnks (tankyrase): involved in, IEP PMID:25876076

Genes annotated directly: involved in, ISO (8):
Lpl Xbp1 Rps6kb1 Scd4 Mtor Cdkn2b Csnk1a1 Pld1

Further genes annotated to more specific terms (61):
- Phex (phosphate regulating endopeptidase X-linked)
- Mat2a (methionine adenosyltransferase 2A)
- Pparg (peroxisome proliferator-activated receptor gamma)
- Postn (periostin)
- Nfe2l2 (NFE2 like bZIP transcription factor 2)
- Sirt1 (sirtuin 1)
- Mapk1 (mitogen activated protein kinase 1)
- Cdon (cell adhesion associated, oncogene regulated)
- Nos2 (nitric oxide synthase 2)
- Pawr (pro-apoptotic WT1 regulator)
- Penk (proenkephalin)
- Folr2 (folate receptor beta)
- Mlx (MAX dimerization protein MLX)
- Brip1 (BRCA1 interacting DNA helicase 1)
- Gdap1 (ganglioside-induced differentiation-associated-protein 1)
- Trem1 (triggering receptor expressed on myeloid cells 1)
- Fzd7 (frizzled class receptor 7)
- Atp2b1 (ATPase plasma membrane Ca2+ transporting 1)
- Mir125b1 (microRNA 125b-1)
- Samtor (S-adenosylmethionine sensor upstream of mTORC1)
- Kdm6a (lysine demethylase 6A)
- Folr1 (folate receptor alpha)
- Fzd2 (frizzled class receptor 2)
- Tnc (tenascin C)
- Mlxipl (MLX interacting protein-like)
- Eln (elastin)
- Itgb1 (integrin subunit beta 1)
- Ccl5 (C-C motif chemokine ligand 5)
- Bglap (bone gamma-carboxyglutamate protein)
- Col2a1 (collagen type II alpha 1 chain)
- Srf (serum response factor)
- Prmt1 (protein arginine methyltransferase 1)
- Ncoa1 (nuclear receptor coactivator 1)
- Kat2b (lysine acetyltransferase 2B)
- Fes (FES proto-oncogene, tyrosine kinase)
- Mir125b2 (microRNA 125b-2)
- Il15 (interleukin 15)
- Sik2 (salt-inducible kinase 2)
- Adamts1 (ADAM metallopeptidase with thrombospondin type 1 motif, 1)
- Col1a1 (collagen type I alpha 1 chain)
- Mtr (5-methyltetrahydrofolate-homocysteine methyltransferase)
- Sult2a1 (sulfotransferase family 2A member 1)
- Ncoa3 (nuclear receptor coactivator 3)
- Ptn (pleiotrophin)
- Sfrp1 (secreted frizzled-related protein 1)
- Pdia3 (protein disulfide isomerase family A, member 3)
- Cyp27b1 (cytochrome P450, family 27, subfamily b, polypeptide 1)
- Casr (calcium-sensing receptor)
- Mdm2 (MDM2 proto-oncogene)
- Fzd1 (frizzled class receptor 1)
- Ltbp1 (latent transforming growth factor beta binding protein 1)
- Fgf23 (fibroblast growth factor 23)
- Mmp1 (matrix metallopeptidase 1)
- Vdr (vitamin D receptor)
- Pim1 (Pim-1 proto-oncogene, serine/threonine kinase)
- Ogt (O-linked N-acetylglucosamine (GlcNAc) transferase)
- Cyp24a1 (cytochrome P450, family 24, subfamily a, polypeptide 1)
- Ltc4s (leukotriene C4 synthase)
- Gas6 (growth arrest specific 6)
- Gprin3 (GPRIN family member 3)
- Lep (leptin)
